Gene list: MYC-18555785-MESC-mouse
Species: Mus musculus (genes given as human orthologs)
Database: Harmonizome dataset ChEA Transcription Factor Binding Site Profiles
Study: PMID:18555785
Set type: transcription factor binding site profile
Association: gene-transcription factor binding site profile associations from low-throughput or high-throughput transcription factor functional studies
Measurement: association by data aggregation

Genes (1160):
RPS2, RHEBL1, TGFBRAP1, ACVR2B, FOXH1, CDK5RAP3, KAT7, ECI1, RPL23, RPP14, EXOSC4, RAB1A, GMEB2, RPS25, GORASP1, ZNF639, INSIG1, BRIX1, SLC35G1, NOLC1, APBB2, PSMG2, H2AX, WDR70, VPS33B,
NLGN2, BANF1, PAICS, MRPL45, TIGAR, ARV1, AATF, TEFM, BTF3L4, SHMT2, ASXL2, DUS4L, MBTPS2, CAD, NUDC, LYRM7, LSR, TBC1D15, TRUB1, ZNF317, MPHOSPH10, UNG, DDRGK1, SNRPE, CDC34,
RAD23A, PCBP2, MTX1, HIRA, SEH1L, CCNT2, PRMT1, SLC25A3, ESRRA, FBXL3, ACTB, NPEPL1, TMEM209, GJA1, AGO2, CIAPIN1, HNRNPD, KPNB1, DCTPP1, RPL6, TIMM17A, DSN1, DNAJA3, COXFA4, SARS2,
EIF4EBP1, CCDC106, ATP1B3, ZZZ3, SLC16A6, P2RX4, MTHFD2, TRIR, KAT2A, RBM39, TOE1, COLGALT1, NDUFB5, MRPS35, HNRNPK, AKAP12, SYCE2, ATP13A1, NOL12, MRPS18B, CD164, RIC8A, STRN3, TERB1, FBXO27,
MCL1, BAX, PIGY, IFRD2, TOB2, CCDC125, UTP4, TFRC, NIFK, PDRG1, PFKL, RPLP1, DDX11, FAM174C, TPR, CCT6A, EEF1E1, RPL27A, PIGB, SAC3D1, SLC3A2, CTNNB1, XPO5, SCRIB, H1-5,
INCENP, CEP57L1, SEC62, AUNIP, KANSL2, HINT1, MESD, SRSF1, NOP58, TRMT11, RPS27L, MIDN, POLR3D, RNF17, ZMAT3, MND1, ATP5F1E, GOT2, CCDC116, IMMT, YWHAE, YRDC, SLC35E1, CCT2, NVL,
FARSB, ARL6IP1, GCNT1, PSMG3, ATIC, ZNF202, SF3B3, CBX7, EEF1A1, SMC2, AASDHPPT, DUSP12, NUFIP1, TFB2M, EXOSC10, ANGPTL4, NCOA5, ASB6, CTU2, MBOAT7, PPCDC, RPS6KC1, SOD1, SALL1, TXN2,
KBTBD3, OIP5, METTL2A, SRRM2, CEP41, WDR36, MRPS33, PDCD11, RUMY1, SMC1B, FAU, SHMT1, SDR39U1, PFKFB3, MTRR, DBNL, MAGEB3, GDE1, JMJD8, TDP2, SPG7, HARS1, SENP6, ALDH16A1, JRK,
RPP25, ELMOD2, DKC1, SUMO3, TUBB4B, NMD3, TANGO6, ACLY, DDB1, CCDC137, LY6E, MED17, RPS15A, RFESD, HAUS2, RSU1, YWHAZ, GCSH, RTL8C, EBNA1BP2, SNU13, XPO1, THAP4, JMY, NAT10,
TARS1, FAM120C, CHRAC1, RAF1, SLC9A8, WASF1, PPCS, PRDX2, RPS18, ZNF106, MSTO1, REPIN1, RPL23A, YY1, ERI2, WDR75, RPS23, CUL7, TMEM64, UCHL1, NOB1, TAF6L, CALR, TBL3, SRSF11,
SEC23IP, HMGN1, CERS5, CCNL1, EEF1G, DTD1, GTPBP10, THAP12, ATP5IF1, RNF4, HSD17B12, NDOR1, FUT9, CASP2, MTHFD1, COA7, NSA2, SMARCE1, PMF1, DARS1, MRTO4, GPN2, NANOS1, MIB1, THAP7,
RPL10, ETFBKMT, FSAF1, GFER, JTB, POLR2E, XYLB, POLR1A, TRMT1, PDCD2L, NCBP1, PSMD12, ATP2A2, TIMM23, RRM2, FNIP1, LTV1, ZSCAN10, SRSF2, EIF4G3, SLC6A9, POLI, CDADC1, CCDC86, DCAKD,
PCNA, RBM19, KARS1, USP15, FEM1C, TMOD3, POLG2, ELP1, TM9SF4, CUTC, RPS19, U2AF1, TMEM185B, FAM219B, RPS6, LRCH3, ZNF598, CPSF1, METTL1, ALDH3A2, FASTKD5, PUF60, GPN1, POMT1, NOL6,
PNRC1, SUMO1, C11orf65, BABAM2, CFL1, DHODH, ZBED5, AP4S1, GAR1, DLST, MNT, UNK, NOC3L, POLR1B, RPL7A, RRP8, RPL27, SIN3A, YARS2, TMEM69, PUM3, ORC5, EFTUD2, ARMC8, NR2C2AP,
AEN, SMOC1, BCLAF1, RPS29, GTF2H5, TLCD1, KNL1, EMC6, ADAM9, NT5DC3, GDF15, BZW2, E2F4, TNPO2, N4BP3, MIS18BP1, EVC2, TOMM70, NPM3, FUNDC2, PHYKPL, L1TD1, SRSF6, PUS3, WDR55,
IRF2BPL, SUGP2, KLHL21, GNL3, NUP42, MRPL23, NUSAP1, KPNA2, NME2, ANKIB1, NUP155, ALKBH2, TCERG1, TARDBP, RBM15, FBXO48, UBE2D1, TRIT1, BAG1, PRDX1, SF3A1, NHLRC1, MRNIP, RPS3, FIZ1,
TKT, MECR, RPL18, NIPSNAP1, TECPR2, RMP64, NUDCD2, ZNHIT6, MBTPS1, DPH7, TBL2, DOLK, EXOSC5, FOXN2, TADA2A, HSP90AB1, NUDT6, ERCC3, PCF11, SDAD1, FUS, DIMT1, DDX39B, UTP23, CCT4,
DNAJC7, HPS3, SFXN1, PCED1A, TM2D3, NDUFAF4, TPK1, ZC3HAV1L, C5orf22, AKAP1, RANBP17, SF3B4, CHKA, ALG2, SP1, HEMK2, MCAT, TTC33, DPH5, NGRN, MRPL33, UTP25, TCF15, TXNL4A, TSR1,
TMEM80, ODC1, NUDCD3, NACA, THUMPD3, KMT5A, ENY2, PDAP1, TRMO, COMTD1, SLC35E2B, PPRC1, RAD9B, RPL13, ATXN10, RARS1, VMA12, NUP153, SMYD3, HYAL2, TOP2A, DDX51, TCEAL8, MED31, UHRF1,
TRIB3, VPS35, MINPP1, NOP14, ALG5, YBEY, ST7L, CKS1B, KCNK5, NAA25, GARS1, TAF15, TMEM237, NUBP1, LYRM1, EIF5B, DCLRE1A, CRCP, RPS17, EIF2AK3, ORC1, PIGU, ZNF7, PRPF31, CCT5,
KRR1, GTF2I, FNDC3A, ATP6V0E1, ZNF444, CD63, MATR3, DIS3, HSD17B8, LAPTM4A, TRIM27, SASS6, CERS2, AKIRIN2, SARS1, AASDH, TPGS1, EEFSEC, RANGRF, ALMS1, RPS6KA2, SVOP, COQ2, KLF13, MRPL20,
CFAP96, CCT7, RPL28, EAF1, DDX18, HAX1, PLK1, C21orf91, OTUD6B, FBXL19, CDCA7, ITFG2, SRSF10, RNASEH2C, RCL1, CLUH, TRIM44, STC2, KNOP1, TAMM41, UTP18, HSPE1, UBE3D, SCPEP1, PDIA5,
EIF3E, DNAJC27, GTF3A, TNFRSF21, EIF1, ARHGEF4, TIMM50, C1QBP, DPH6, PSMD7, ATP5MF, PEX12, MIX23, MAP1S, IVNS1ABP, PRKDC, FKBP1A, RPS5, EIF2S2, RPL31, CPZ, E2F3, PIF1, FKBP3, PPP1R14A,
FXN, UAP1L1, EMG1, NT5C3A, UBE2J2, RPS24, TSKU, SRPK1, EIF4E2, RPS21, ZPR1, CALHM6, OCEL1, PRKAB2, ZNF593, ASNS, SPRING1, TP53, CTPS1, ILKAP, NAGK, CASD1, KTI12, SNX3, MIEF1,
YAP1, RPA2, ETF1, TRA2A, LPCAT1, NUBP2, EBP, CHST12, FNTB, ATAD3A, ASPM, RBM3, CELF1, WDR3, TFAP4, PRPF38B, GCLC, COPS3, BNIP3L, EIF1AX, DND1, CENPT, DENR, PRRC2C, TMEM42,
HARBI1, FOXJ3, HNRNPC, RACK1, PPP1CC, DOCK7, PANK4, RPL35, NOMO1, COPS7A, SF1, COX7C, ZNF668, B3GALT6, ZC3H15, ZNF91, ALG11, TEX10, ADAT1, NUP98, ATP6V1F, TMEM208, AGK, CSTF3, XXYLT1,
MRPL3, RMI2, TSACC, RCC1, EARS2, ELP2, GNG5, MCMBP, ENKD1, COX8A, CPPED1, YBX3, TSFM, C7orf25, PPP1R8, MCM6, RNPS1, EIF4EBP2, JAGN1, RPL37, RPS13, CD320, CBFB, CDCA5, EIF5,
ECSIT, RTN4, MSH4, KIDINS220, PITHD1, BCAT1, HEATR6, CDK10, MLH1, TMEM87B, RAD9A, EIF2A, RPL32, TTLL4, SLC35F2, RPL8, HNRNPR, YIPF3, IBA57, ADK, CNOT9, KLF11, ALG8, RPL26, ZDHHC1,
PPM1N, COX7B, ILF3, METTL23, PLK4, GFPT2, OTUD4, KLHL42, ABHD10, DDX5, ZNF566, SRSF5, CAPZB, PSMB2, PRDX3, ZNF205, RPL36AL, B4GALNT2, FKBP4, CLPB, ZNF219, GRWD1, MYO5A, TRIP13, SLC39A7,
TRMT10C, ZCCHC3, CIRBP, AHCY, CEBPZ, PARP1, EIF4G2, TMEM238, SMYD5, NUP62, SUV39H2, RFC4, E2F1, KAT14, RPL22, GUSB, MRPS28, RSBN1, PDXK, ZNF770, SSB, LSM4, TMEM97, NME1, URGCP,
TMEM44, EHMT1, PCOLCE2, CARM1, MCM5, UCK2, PPP2R2A, HIF1A, LYAR, PAFAH1B2, MRPL24, EIF3D, ING5, ARL6IP6, ZNF428, ZNF638, COBL, NDUFS4, RNF141, CARS1, PWP2, RPS12, F3, GRSF1, MYO1D,
MRI1, KIF13A, EIF3I, LUC7L, NUDT19, KIF20A, RBM43, C19orf47, RPL30, ARHGDIG, MIF, RPLP2, DCTD, ANKRD28, RANBP1, CDCA4, FMC1, PSRC1, EEF2, EIF4A3, ST13, CENPO, USP14, PDSS1, HEXA,
NUDT1, SLC25A11, HUNK, NFYC, XRCC5, SLC35H1, RRP1B, PLTP, ZNF644, EDA2R, PRELID3B, LACTB2, INO80, RPL3, PTRH2, TPT1, PAN2, BAG6, ADPGK, HNRNPH1, CSE1L, SHFL, ZNF146, RPS9, RPS20,
MRPL50, DBR1, LUC7L3, CCDC85B, RPL12, PRMT3, ATP5F1B, H3-3A, RPL15, UNC119B, NRAS, ZDHHC24, MRPS24, XKR8, SUN2, IARS1, RPL17, SLC20A2, CACYBP, MCM7, LAP3, PPP6R3, TRMT10A, MRPL11, AIMP2,
FITM2, HEATR1, NKAPD1, DEGS1, FAHD1, SYNGR2, RAB34, RPS8, GPATCH4, LDLR, SAPCD2, MORF4L1, DFFB, HEATR3, INIP, HSPD1, THG1L, HNRNPL, MED11, FAM114A2, EIF3J, ISY1, MTCH2, TRNAU1AP, NSMCE3,
MTHFD1L, EIF3M, RGMB, MRPS2, RPL36A, HRK, MRPL57, CSDE1, RPS3A, TUBA1C, UBAP2, LYSMD2, PLA2G6, RPL7L1, KDM3B, VAPA, LAMP1, MDN1, MYDGF, RRAGA, SET, NOL9, PARN, USP10, TRMT61A,
ATF4, ARHGAP35, NDUFA13, TXN, NAA50, PPIB, RBM14, FANCL, ATL2, HGH1, TAF1D, SLBP, RPL29, NRF1, FUBP1, RPN1, TM9SF2, KCTD13, POLR1D, TTL, ZC3H8, CNPY3, DDX46, ADM2, KANSL1,
BTF3, PRPF19, INTS14, WDR48, PDP2, PWP1, PDCD2, FBXW8, GUF1, SF3B2, NARS1, TTC7A, HOOK2, ATP5PB, ABCE1, PA2G4, YWHAQ, TLNRD1, GLS, ATXN3, LSG1, NABP1, MRM1, CSNK2A2, ZSWIM9,
MAPK1IP1L, HNRNPUL1, TFAM, WDR74, MRPL16, MMS19, NPM1, BAG5, ZNF3, EWSR1, CYP51A1, HSPA8, STRAP, KHSRP, RPS14, SRSF7, NOP10, ZNF24, FAAP24, PHF10, RPS27, POLR1F, RNF8, NOL7, MTO1,
PRC1, PKM, ALYREF, RSRC2, RAB5IF, RPS7, CTC1, RANGAP1, PRMT6, BAG3, GIGYF2, MTRES1, RAPGEF6, C2orf42, FAAP20, RPS27A, RPL5, APOC1, RPL38, PDK1, EHMT2, RNASEH2B, PEX1, SCFD2, ABCC1,
FKBP11, MRPL13, MRPL54, POFUT3, TAF1C, NUP35, SNRPA, TMPRSS12, COX10, MCM2, SMARCA4, LARS1, ACTR3B, CEBPG, PROSER1, HSCB, CHCHD4, RPS15, SLC30A5, TPM3, RPL21, ING3, TBL1XR1, DLC1, POLE4,
CDIPT, HAUS4, AEBP2, SLC43A2, NLE1, CPSF3, RBMX, DDX39A, SFPQ, MPHOSPH9, SNX10, UTP14A, ALAD, FNDC10, DRAP1, EXOSC2, LIMK2, SNRPA1, TBC1D25, GEMIN5, ISYNA1, SIRT1, ALDOA, LSM6, NTHL1,
ORC3, EXTL2, ATP5F1A, HDIP1, EEF1B2, AKAP8L, SLC7A1, YME1L1, SKIC8, WEE1, RAD52, EXOSC7, RPL10A, KIF20B, ATP5F1C, KLC1, RSL1D1, NTMT1, RPL4, TTC32, ODR4, NSL1, EIF2B3, HMOX1, IWS1,
OGDHL, CYB5D2, DDX55, ABCF2, PPIA, NAP1L4, PIGW, OLIG1, SERBP1, SLC19A2, SETD6, LRRC40, KDM4A, EIF6, RCCD1, L3HYPDH, KDSR, RPL36, LY6G6E, PISD, LYSET, MAP2K7, CLDN4, DHX30, PRDM5,
PSMG1, CCPG1, ERCC6L2, RPL11, ATPSCKMT, PRMT7, NUCKS1, DNAJC2, CALR3, RAE1, ECD, TNFRSF10B, CETN3, RPL7, SPINT2, AVEN, LLPH, ZNF341, SOX12, SEC24A, MRPL38, GNPTAB, DHX15, YDJC, YJU2,
SNRPD1, ATP5MC2, DDX21, TESMIN, SCAPER, TXNDC15, RPSA, TMED10, PUS1, FASN, RABEP1, UMPS, LDLRAD3, PHLDA3, PPAN, SIAH2, FPGS, RHBDD3, ZNF208, TMEM41A, NDUFS3, NME4, CENPB, ANLN, XPOT,
TCOF1, THEM6, ZNRD2, PIN1, CDCA7L, CFDP1, HSPBP1, PPP2R3C, FDX2, RPL18A
